Structure: preputial gland of male
Species: Mus musculus
Database: Alliance of Genome Resources curated wild-type expression
Identifier: EMAPA:30659
Parent terms: is a preputial gland; part of prepuce of male; part of preputial swelling of male
Aspect: anatomical structure

Genes expressed here (22):
- Atp6v0a4 (ATPase, H+ transporting, lysosomal V0 subunit A4): (TS28, knock-in reporter) PMID:27368196
- Atp6v1f (ATPase, H+ transporting, lysosomal V1 subunit F): (TS28, immunohistochemistry) PMID:27368196
- Ctnnb1 (catenin beta 1): (TS24, immunohistochemistry) PMID:11731231; (TS22, immunohistochemistry) PMID:11731231; 1 more
- Cxcl14 (C-X-C motif chemokine ligand 14): (TS21, RNA in situ)
- Dgkk (diacylglycerol kinase kappa): (TS28, immunohistochemistry) PMID:26162297
- Dsc3 (desmocollin 3): (TS21, RNA in situ)
- Gja1 (gap junction protein, alpha 1): (TS21, RNA in situ)
- Kctd13 (potassium channel tetramerisation domain containing 13): (TS26, immunohistochemistry) PMID:36196997
- Krt10 (keratin 10): (TS28, immunohistochemistry) PMID:26162297
- Krt14 (keratin 14): (TS28, immunohistochemistry) PMID:26162297
- Krt5 (keratin 5): (TS21, RNA in situ)
- Lef1 (lymphoid enhancer binding factor 1): (TS21, RNA in situ)
- Mki67 (antigen identified by monoclonal antibody Ki 67): (TS22, immunohistochemistry) PMID:11731231; (TS28, immunohistochemistry) PMID:11731231; 1 more
- Mybpc1 (myosin binding protein C, slow-type): (TS21, RNA in situ)
- Ptn (pleiotrophin): (TS28, RT-PCR) PMID:9325176
- Shox2 (SHOX homeobox 2): (TS21, RNA in situ)
- Sox9 (SRY (sex determining region Y)-box 9): (TS23, immunohistochemistry) PMID:27989796
- Tcf7l1 (transcription factor 7 like 1 (T cell specific, HMG box)): (TS28, immunohistochemistry) PMID:11731231; (TS22, immunohistochemistry) PMID:11731231
- Tcf7l2 (transcription factor 7 like 2, T cell specific, HMG box): (TS22, immunohistochemistry) PMID:11731231; (TS28, immunohistochemistry) PMID:11731231
- Tfap2c (transcription factor AP-2, gamma): (TS21, RNA in situ)
- Trmt1l (tRNA methyltransferase 1 like): (TS28, RT-PCR) PMID:17198746
- Wnt9b (WNT family member 9B): (TS28, northern) PMID:12573259
